Organism: Homo sapiens
Source: Enrichr library Virus-Host PPI P-HIPSTer 2020
Set type: human proteins that interact, or are predicted to interact, with a virus or viral protein
Resource: http://phipster.org/

Genes (133):
HSPA5, CSNK2A1, CEACAM19, SUMO2, FGFRL1, EVL, OPCML, ARRB2, YWHAB, CD8A, CEACAM6, BAG3, KIR3DL1, LSAMP, CADM2, TLR3, KIR3DL2, SRC, ATM, TRGV3, CDH1, IL1RAP, FLNC, LILRB1, RAD23B,
PSMD4, PSG2, CD300LG, LILRB5, IGFBP7, IGDCC3, MERTK, YWHAH, ADGRA3, SQSTM1, B2M, CEACAM16, MYBPHL, CRLF1, MYBPC2, TP53, BRCA1, IGSF8, A1BG, SMAD3, IL1R2, IL1B, ALPK3, EPHA4, KAZALD1,
TARM1, SIRPB2, YWHAZ, CRTAM, PTPRC, LILRB2, SIGLECL1, EZR, CD4, YWHAQ, PFAS, VEGFB, PTPRB, KIR2DL1, KIT, TRB, HSPG2, HMCN1, YWHAG, IL1RAPL2, CRLF2, MXRA8, VSTM2L, SFN, FCRL1,
EGFR, CEACAM4, ADAMTSL1, EPHA7, ITGA4, EPHA6, MSN, TMIGD1, CEACAM21, UBD, NPM1, YWHAE, DSCAM, CD200R1, TTR, FN1, VEGFA, ADRB2, LAIR2, STAT3, IL1RAPL1, CEACAM1, ATP1B1, TTN, PGF,
UNC5C, SRPK2, CLMP, KIR3DS1, GRB2, DIAPH1, NCAM2, HEPACAM, STAT1, LILRA5, JAM3, VSIG10, ARHGEF4, LILRB4, HLA-DMA, FASLG, UBC, FLNB, HMCN2, IL7R, VCAM1, TRA, FLNA, NCR1, ALPK2,
SIGLEC6, NXPE4, SIGLEC1, IGF1R, JAM2, VARS1, FCRLA, ROR2

Gene set: Vaccinia virus IL-beta-binding protein (gene: VACWR-B15R)
